Gene list: PMC3419980-leu201249x4.xls-H3K9Ac-RUNX1ETO Peaks 2fold-All Gene Regions Overlapping With RUNX1-ETO Peaks Changing Histone Acetylation More Than 2-Fold After Knock-Down
Species: Homo sapiens
Database: Enrichr library Rummagene signatures
Study: PMC3419980
Set type: gene sets mined from supplementary tables of open-access papers
Resource: https://rummagene.com/

Labelled down (903):
TMBIM4, TEC, CNKSR3, ADORA3, SCFD2, NTSR2, PTH2R, SUPT16H, DLEU7, COA6, INSM1, CNPY3, RNF24, SLCO4C1, METTL22, TAX1BP1, DRC7, HAAO, KCNIP2, MAPK8, BCKDHA, ARHGAP8, NUDCD3, SIGLEC6, IRF1,
PISD, ZFP36L2, DAP, CNIH3, FURIN, GSAP, CYP2E1, ULK4, SLC7A5, FOXP1, TPR, CCL3L1, MARK2, PPP1R9B, NPHP4, CLRN3, DGKG, MYL12B, SLC29A1, NPVF, INO80C, SKI, RPS6KA1, RNASE3, RASGRP3,
BOC, PLEKHF2, PLEKHA2, BCO2, LCTL, HPCAL1, SKOR1, CCL5, AAK1, EPPK1, ARHGAP31, HSH2D, AGO2, PJA2, ATG16L1, ICE2, PTK2B, PDXK, CCPG1, SLC16A6, SNAPC3, ARHGEF2, SH3RF3, RUNX3, SDE2,
GNPAT, DUSP3, RNF139, FAM76B, ITFG1, RPS3A, NEK6, LAIR2, SOAT2, GJD4, STOM, AIF1L, JDP2, SYCP2, MFSD2A, PRKRA, FRA10AC1, AREL1, GNG5B, KIAA1217, DLG2, CMTM7, ECT2, CD244, LRRC2,
CD33, FTH1, CDK5RAP1, CUX1, LRP5, CCNH, SNTB2, ZDHHC8, COQ2, ETFRF1, CLIC4, CACNA1C, FBXL14, PTPN22, TAPT1, LCP2, SPATA4, MYO18A, PLCB1, ANGPTL1, ACTN1, VWA3B, RAP2A, SUGCT, HYLS1,
ADAM11, RUNX1, STK17B, GATD3, WDR38, ATP5MK, TXNRD2, HK1, FASLG, STUM, NFE2L1, RBPJ, PI4KA, SLC7A1, CPEB2, CKAP2L, LDLRAD3, MGARP, OLIG1, LIPT1, RALGAPA2, DENND3, SH3BP2, ABHD17C, DCPS,
RAB31, TBC1D22A, NMUR1, IWS1, NINJ2, CTAGE8, CABLES1, HDC, SCAMP2, GPR132, RAC2, CCNI, MAGIX, TBX18, TMC3, BCR, GPT2, EFNB2, GPC5, CCDC97, F11R, MED23, NUP98, NTSR1, LDHD,
IRS4, ZBED5, ABCG1, DPH3P1, SMURF2, CENPF, SLC25A19, TREM1, PC, AK5, WDR26, CD79A, EFCAB3, CTTN, RET, EPS8L3, LFNG, MAP3K8, PLCH1, RFX2, GET1, FUT7, RAD52, SLC22A12, TLE3,
PRR5, CENPC, DGKZ, MYO9B, ROCK1, TENT4A, UBP1, ERBIN, CTAGE4, FCRL3, KYNU, FABP6, APOBR, LHX6, VPS18, PLPP3, WDR41, MICAL2, SLC25A43, PRKCQ, NARS1, ITPKB, ABCC1, FAM193A, CTDP1,
ATOSB, PHYKPL, NCF1C, MGAT4A, CCDC22, TNFSF8, BCL2, ABR, SEH1L, EGR4, ZNF692, PARP8, ZBTB7B, CHST11, ARHGAP10, ELN, ID2, SYT2, RREB1, NDUFAF6, RELT, TOGARAM2, USP20, SYTL1, ZNF445,
SS18, DBI, SFT2D1, ACVR1B, COXFA4, NXPH2, GTF2A2, STT3B, SLC25A28, NABP1, KRTCAP2, REEP3, RNF19B, CKAP2, SLC38A12, AHNAK, ABI1, PIK3CD, FNTA, HTRA4, CLDND2, TLE4, STIL, MSL2, QKI,
CUEDC1, NUDT16, CLN8, ELF4, PRR35, TNFRSF1A, ACAD9, IRX5, ST3GAL1, WDR45B, TSNAX, RMDN1, RHBDF2, STYK1, DPH3, SAMSN1, MYBPC3, NINJ1, GNG5, PGM2, ZC3H12A, EGFL7, CAMTA1, CLDN12, RARA,
CEACAM5, DOCK11, SPTBN1, PARL, CCDC18, ARHGEF18, SDR39U1, CTAGE6, SH2D1A, CC2D1B, EIF5, NUDT16L1, SNED1, NUP210, CEACAM7, CCL3, SEPSECS, NIBAN3, CLOCK, DRC10, DCTN4, CCND1, PRAM1, CLEC2L, TFAP2E,
NLRP6, KBTBD7, HM13, RNF214, MAT2B, MEMO1, RASA1, CARHSP1, RHBDL3, ADGRG5, TESC, POU3F3, CEACAM3, INVS, TFAM, ZBTB16, TK2, TMEM160, LONRF2, ARGLU1, CCL18, FAM53B, PRSS22, AOAH, SSH1,
GNA15, BRF1, KCNQ1, PSG9, PRF1, WSB1, CEACAM1, PROSER2, MOB1A, CDKN2AIP, PTGS1, BBS2, PTPRC, IL15, MRPL53, C3, PRKX, RIN1, DGKD, CCNL1, KIT, RGS10, NRP1, PTPRS, TDRKH,
PLEKHG3, PDP2, CDKL1, PSG6, MIER1, B4GALT1, TP73, RASGRP2, PSG8, HK2, DDX27, MAP2K2, IGFBP7, OAF, CEBPB, SPNS2, KIAA0930, TBC1D2B, ZEB1, CYP51A1, QTGAL, EIF1B, AGRP, GALNT14, NHERF1,
FGR, RAB3GAP1, FAN1, CXXC5, ICA1, SYCE2, HIC1, CFAP20DC, LAMTOR1, CYB561, SEMA4A, ZDHHC19, ADCK5, LMX1B, PLXND1, ADGRF3, SH3BP1, NLRC5, SMG6, DBNDD1, LRPAP1, PCSK6, ODC1, HCK, TFRC,
TMED1, PRIMPOL, SLC39A11, ABL1, NUCLEOLIN, RNF19A, P2RX3, STN1, GAS7, AFF1, LGALS12, ZNF710, PLAU, CPT1A, DLST, TAF1B, ATP2B4, TLR9, ETS2, CCDC170, AUH, SLCO5A1, SF3A3, CFLAR, RGS14,
SPATC1, HCST, DNAJC5B, TUBA1C, FAM135B, ELF2, MRPS23, GOLGA2, NFU1, NCF1, ESD, EMID1, RAP1GAP2, SNU13, ZPBP, GNA12, UNCX, NOTUM, PRMT2, NBR1, SATB2, CBFA2T3, CTSE, ABI3, GBE1,
SYNGR1, PSG1, PPP1R3G, GALNT3, SLC3A2, UBR4, BARX2, DAD1, FAM78A, TIAM2, NOTCH2, LGSN, RNF168, C1GALT1C1, TSN, MACC1, SUSD1, CTAGE1, PRKY, DSTYK, SLC6A9, GOLIM4, SLC14A2, LYST, MRC2,
RGMA, CTSH, STX6, AMZ1, KAT6B, MYL12A, TPRG1, ARSB, LTB4R, TNPO1, GNG4, ATF7IP, SIRPB1, CATIP, NDUFS5, PSAP, UBE4B, USP15, GPR135, MTX2, SLC35B1, TNFSF10, PPP1R12A, ANKFN1, SUSD3,
ADGRB1, ACOT11, SYNDIG1, IL16, NCK2, LCK, ST8SIA4, TMEM121B, CALM1, TCAIM, PARVG, SELPLG, SMAD7, MED14, TUT1, HVCN1, GOLPH3, CCND2, SSX2IP, RNF4, TET3, NKG7, CHCHD1, P2RY6, CCDC169,
S100B, PSMA6, TIPE2, HSPA4L, SLC17A9, LUZP1, SLC38A10, FRMD8, TRABD, SACK1F, SLC45A4, SLX4IP, ATP2B1, SIRPA, IER5, PIK3C3, CHMP6, CITED2, CRACR2A, ERG, TBCC, SGO2, IKZF1, ATP5PD, TOP2B,
CTCFL, RASSF2, CFAP45, FOXP4, ATOH8, SH3TC2, RFLNA, BPI, SPIDR, RHOU, CEACAM4, FCGR2A, WDFY4, ARL5C, CDK3, RAB4A, UBA6, GSN, LCOR, STK11IP, PPP2R5A, MRPL58, TMED10, PPM1A, BHLHE40,
RBFA, SNX3, KCNG2, H1-1, CAP1, CTSD, ERICH1, FPGS, EGR3, RCSD1, NDRG1, DAGLA, ZNF592, TARBP1, PTTG3P, MTURN, LIMK1, PTTG1, PTMA, MGAT2, ACTB, SIPA1, LTC4S, CYTH1, RPS24,
CEBPD, PTPN4, RASL11B, ST18, DNAJA2, TNFSF13, EFNA5, DARS1, SH3RF1, TPD52L2, ESCO1, TNFRSF8, PCNT, FKBP4, ARHGAP25, SUSD2, PSG7, RAB37, SIRPG, ZMIZ1, PSTPIP1, UBASH3B, FCRL5, IRS2, NFE2,
HSD17B10, ITGA4, TMEM260, AMPD3, CLIP2, PIGV, SMOX, SIK1, SNX7, PSG4, ZNF696, EIF4ENIF1, TXNRD1, CAPG, CD82, NRROS, NDST4, PROCA1, NR4A3, PHC2, VPS8, ARHGEF1, NAGA, RNLS, ITGA6,
TMEM222, TNFAIP3, MXRA7, ETV6, PROK2, CAMSAP1, FOXN2, SOCS6, ARL6IP1, CCDC88A, ADRB2, CHST13, PLCG2, CCR1, AMIGO1, GPRC5C, SETBP1, GAS6, RNF125, NUCB2, TG, ERC1, PLXNA4, ITM2C, KSR1,
NAA25, LGALSL, PLAC8, CASR, MYO1F, NCF1B, MADD, SLC19A1, AIF1, SDC1, TRPM2, SOCS3, VAMP8, CTAGE15, SLC43A3, ATG16L2, PRKCA, FRMD8P1, IRF8, IGF2BP3, ZNF22, PIK3AP1, ABRAXAS1, ARHGAP1, FCHSD2,
SLC36A1, ZDHHC24, PPP1R3B, HIPK1, ALDH3B1, DDIT4, CASTOR1, CALHM3, MIA2, CTAGE9, WDR70, GALNTL6, CSGALNACT2, NECTIN2, RHOQ, INPP5A, JADE2, HIF1A, TBC1D5, CEP44, PTTG2, POC1A, ESYT1, FOXL2, GABRG2,
MAX, SLC35F2, NR1D1, GARIN4, SWAP70, MPC1, ZNF8, GABRR2, CD55, RPS6KA2, PHF19, SAXO6, VCL, TAGAP, NTPCR, STK32B, SLC25A10, CEP68, OLIG2, DEPDC7, PSG3, ANXA6, TSC22D3, PRMT3, ARSG,
APBB1IP, CEP57L1, SLA2, DCLRE1C, ASPRV1, POLDIP3, UGP2, IL4R, RCOR1, PRP4K, CPNE5, CAPZB, PIGK, JARID2, DAGLB, RASSF4, CYB5D2, CDK6, HIVEP3, MSI2, GSDMC, JMJD6, GRAMD4, AZIN1, RPH3AL,
OSM, ABHD2, LNPEP, GLT8D1, THOC1, TCP11, FGD2, MED8, PPP1R16B, INPP4A, CHD9, ALAD, PROX2, JADE1, DUSP19, GLUL, DNAAF9, CTSG, ATP23, EDN2, VPS37A, PRAG1, KLF6, DYNC1LI1, THEMIS2,
CYTL1, ZC3H4, TBC1D7, CDK9, CCL3L3, GRID1, MAT2A, ID4, SMARCC1, CD9, GTF2IRD1, ANLN, MCPH1, NCOR2, GSE1, STING1, BIN1, ARHGAP22, VPS29, ZFAND2B, FUNDC2, DAZAP2, PTGER4, FOS, PDGFC,
XXYLT1, BRI3BP, CAMK2G, PPIF, TXNL1, CEP192, TRMT6, KRT80, VEGFA, MLC1, CEACAM6, SLC14A1, SLC46A2, LMO2, SMPD3, B3GNT2, ABHD4, MYCBP2, SCARB1, PALD1, CD3E, GLRX, GAB4, ZEB2, UHRF2,
PCMTD1, CHIC2, ANTXR2, SLBP, ZNF786, RNASE2, GAB2, SH3BP5L, NUP210L, UBXN6, SORL1, RBM43, AMACR, RFESD, PDCL3, LAIR1, SLA, DEDD2, MCMBP, MAPK1, TMEM123, SPIN1, NKD2, THUMPD3, CLEC4E,
XCR1, FOXN3, ARHGAP24
